cellular response to trehalose stimulus
Arabidopsis thaliana, Gene Ontology annotations

Any process that results in a change in state or activity of a cell (in terms of movement, secretion, enzyme production, gene expression, etc.) as a result of a trehalose stimulus.

Identifier: GO:0071327
Parent terms: is a response to trehalose; is a cellular response to disaccharide stimulus
Aspect: biological process
Evidence codes: IDA direct assay

Genes annotated directly (1):
- PAD4 (alpha/beta-Hydrolases superfamily protein): involved in, IDA PMID:21426427
